HEC108 ENDOMETRIUM TenPx39
Homo sapiens, Enrichr library CCLE Proteomics 2020

Set type: proteins with high abundance in a cell line or tissue by mass spectrometry
Resource: https://portals.broadinstitute.org/ccle

Genes (829):
AARS2, AATF, ABCC4, ABRAXAS1, ACAD10, ACADS, ACADSB, ACAT1, ACO2, ACOT13, ACOT8, ACSM3, ACTN1, ACTN4, ADAM10, ADAM17, ADAM9, ADCY5, ADGRG1, AGPS, AGRN, AGTRAP, AIFM1, AK4, AKR1B1,
AKT2, ALDH18A1, ALDH4A1, ALDH7A1, ALKBH7, AMER1, ANK3, ANKEF1, ANKIB1, ANKRA2, ANKRD2, ANKRD27, AP1AR, AP2A2, AP2B1, AP3M2, AP5S1, API5, APOBEC3A, APOBEC3B, APP, ARHGEF17, ARID4A, ARID4B, ARMC1,
ARMCX3, ARSI, ASCC1, ASXL2, ATAD1, ATAD2B, ATL3, ATP12A, ATP1A1, ATP1A3, ATP1A4, ATP1B1, ATP5F1A, ATP5F1B, ATP5F1C, ATP5F1E, ATP5MC2, ATP5MG, ATP5PB, ATP5PO, ATP6V1A, ATP7A, ATPAF2, AUH, AURKB,
B3GALT5, B3GLCT, B3GNT3, BAK1, BAP1, BAZ2B, BCAM, BCAT2, BCL2L12, BEND3, BHMT, BMPR2, BMS1, BOP1, BPHL, BRI3BP, BRIX1, BRMS1L, BST2, BTBD2, BTN2A1, BTN3A3, C2CD3, CA5B, CACTIN,
CANX, CARD14, CCAR1, CCDC126, CCDC134, CCDC15, CCDC47, CCDC71, CCZ1, CD81, CDC40, CDC42SE2, CDH16, CDIPT, CDK11A, CDK5RAP1, CDK7, CDKAL1, CELSR3, CERS6, CHAF1B, CISD1, CISD2, CLK3, CLK4,
CLN3, CNNM2, CNNM3, CNNM4, COA3, COL12A1, COL4A2, COMMD3-BMI1, COQ8B, COQ9, COX4I1, COX7A2, COX7C, COXFA4, CPD, CPS1, CPSF2, CPSF3, CRIM1, CRYAB, CS, CTDSPL, CTNNB1, CTNNBL1, CTNND1,
CTNND2, CTR9, CXADR, CYB5R3, CYP3A4, D2HGDH, DAP3, DCAF13, DCDC2, DDB1, DDB2, DDOST, DDX10, DDX23, DDX39A, DDX39B, DDX42, DDX46, DDX52, DECR1, DEF8, DGLUCY, DHRS2, DHRS4, DHRS4L1,
DHRS7, DHX37, DIABLO, DLG5, DMD, DNAJC10, DNAJC11, DPY19L4, DSTYK, DTNB, EARS2, EBNA1BP2, ECH1, ECI1, ECSIT, EEA1, EFR3B, EFTUD2, EGFR, EHMT2, EI24, EIF2AK3, ELAVL1, EMP3, EOGT,
EPB41L5, ERBB4, ERC1, ERCC3, ERCC8, ERLEC1, ERLIN1, ERLIN2, ESCO1, ESF1, ESRRA, EXOG, EXOSC2, EXOSC7, EXOSC9, F11R, F2RL1, FAAH, FAF2, FAM171A1, FAM234A, FAM8A1, FANCD2, FARS2, FBL,
FBLN7, FBXL20, FBXO2, FCHO2, FDXR, FLOT1, FLOT2, FLVCR1, FNDC3A, FOXRED1, FOXRED2, FRAS1, FRMD8, FRS2, FSTL5, FTL, FTSJ3, FYCO1, GAA, GALNS, GALNT7, GANAB, GATB, GCAT, GFM2,
GGA2, GIMAP4, GLE1, GLS, GLYR1, GNAI1, GNAS, GOLGA7, GOLPH3, GOT2, GPAT3, GPD2, GRPEL2, GTF2H1, GTF2H2, GTF2H4, GULP1, GUSB, H1-0, HACL1, HADH, HASPIN, HDAC1, HDAC3, HEG1,
HLA-DMA, HLTF, HNRNPLL, HOGA1, HOMER1, HOMER3, HSD17B4, HSDL1, HSDL2, HSP90B1, HSPA13, HTATSF1, ICE1, IDH2, IFI30, IGHD, IKBIP, IL4I1, ILF2, ILF3, IMMP1L, IMMT, INPP5A, INSR, INTS10,
INTS13, INTS14, ISYNA1, ITGA3, ITGAV, ITGB3, ITGB8, ITPRIPL2, IVNS1ABP, JADE2, JADE3, KANK1, KAT6A, KAT7, KCTD18, KDM1A, KDM5A, KIAA0930, KIAA1958, KIF16B, KREMEN2, KRI1, KRT8, L1CAM, L2HGDH,
LACTB2, LAMA1, LAMP2, LAMTOR1, LDAF1, LEMD3, LEO1, LGMN, LIMCH1, LIPT2, LLPH, LMAN2L, LMBRD1, LMBRD2, LMNB1, LNPEP, LPCAT1, LRP2, LRRN4, LTBP2, LYRM9, LZTS2, MACROH2A1, MACROH2A2, MAIP1,
MAK16, MALSU1, MAN1C1, MANBA, MARVELD3, MATR3, MCAT, MCCC2, MCM3AP, ME3, MEGF8, MEGF9, MEN1, MGME1, MGRN1, MGST3, MIOS, MLEC, MLYCD, MPEG1, MPHOSPH10, MPHOSPH8, MRPL10, MRPL11, MRPL13,
MRPL15, MRPL2, MRPL21, MRPL24, MRPL27, MRPL28, MRPL3, MRPL34, MRPL37, MRPL39, MRPL4, MRPL44, MRPL45, MRPL48, MRPL57, MRPS10, MRPS11, MRPS14, MRPS15, MRPS17, MRPS2, MRPS21, MRPS22, MRPS23, MRPS27,
MRPS30, MRPS33, MRPS35, MRPS5, MRPS6, MRPS7, MRPS9, MT-CO2, MT-ND5, MTG1, MTHFD1L, MTIF2, MTO1, MTRF1L, MTUS2, MTX1, MTX2, MYEF2, NADK2, NAGA, NAGLU, NAPB, NBAS, NCBP3, NCKAP5,
NDUFA10, NDUFA11, NDUFB11, NDUFB5, NDUFB9, NDUFC1, NDUFS1, NDUFS2, NDUFS3, NDUFS7, NDUFV1, NEU1, NEURL4, NF2, NFAT5, NFS1, NHLRC3, NIPSNAP1, NIPSNAP2, NISCH, NKTR, NLN, NLRX1, NME3, NME4,
NOL11, NOP53, NOS1AP, NR2C1, NSA2, NSUN4, NUP133, NUP155, NUP160, NUP188, NUP54, NUP85, NUP88, NUP93, NXF1, NXT1, OAT, OBSL1, OGDH, OGDHL, OPA1, OPHN1, OSBPL11, OSBPL9, OXSM,
PADI3, PAF1, PALS1, PARD3, PARD3B, PARD6G, PARN, PARP2, PATJ, PAX1, PAX8, PAXBP1, PCYOX1, PDCD7, PDGFC, PDHA1, PDIA4, PDIA6, PDK2, PDK3, PDP1, PDPK1, PDPR, PDZK1, PDZK1IP1,
PET117, PEX14, PEX3, PEX5L, PHC3, PHIP, PHLDA3, PHLDB1, PHLDB2, PHLDB3, PHYH, PIDD1, PIGS, PIGT, PIK3IP1, PIP5K1C, PKD2, PKHD1L1, PKP4, PLCB4, PLD2, PLEKHG3, PLEKHG4B, PLOD1, PLRG1,
PLXNB2, PNPLA4, PNPLA6, PNPT1, POLR2E, POLR2L, POMK, PPFIA1, PPFIA2, PPFIA3, PPFIBP1, PPM1D, PPOX, PPP1CB, PPP1R9A, PPP1R9B, PPT2, PRCP, PRDX3, PRKAR2A, PRKCI, PRKD1, PRPF19, PRPF31, PRPF38A,
PRPF8, PSG6, PSMA3, PTBP3, PTCD3, PTGFRN, PTPRG, PTPRJ, PTPRM, PUF60, PURA, PWP2, PWWP2A, QRSL1, RAB11B, RAB11FIP2, RAB11FIP3, RAB17, RAB21, RAB2A, RAB33B, RAB44, RAB5B, RAB5C, RAI14,
RANBP2, RANGAP1, RBBP5, RBBP6, RBM12B, RBM19, RBM47, RBM4B, RCL1, RCOR1, REST, REV1, RGPD5, RHBDD1, RHBDF1, RHOD, RHOQ, RHOT2, RMC1, RMDN1, RNF11, RNF157, RNMT, ROBO1, ROR1,
RP2, RPN1, RPN2, RPP30, RRAGD, RRAS2, RRP1B, RRP9, RRS1, RSF1, RSPRY1, RSRC1, RTN3, RTN4IP1, RUSF1, SACM1L, SAMM50, SCAMP1, SCAMP4, SCFD1, SCO1, SDHA, SDHC, SDK1, SEH1L,
SEL1L, SERINC5, SERPINH1, SETD1A, SETD2, SETDB2, SF3A3, SF3B3, SGPP1, SH3RF2, SHOX2, SHROOM2, SIL1, SIN3A, SIN3B, SIX5, SLC12A4, SLC12A5, SLC12A7, SLC17A5, SLC19A1, SLC25A1, SLC25A10, SLC25A15, SLC25A40,
SLC29A1, SLC2A3, SLC2A6, SLC35F6, SLC37A3, SLC38A1, SLC38A10, SLC39A11, SLC39A14, SLC39A6, SLC48A1, SLC4A2, SLC5A3, SLC5A6, SLC7A1, SLC7A6, SLC9A6, SLC9A7, SLF2, SLMAP, SMC6, SMIM19, SMPD4, SMU1, SNRPF,
SNTB2, SNX11, SNX16, SORT1, SPARCL1, SPG7, SPOCK2, SPRED2, SPRY1, SPRYD4, SPTBN4, SRPRA, SRPRB, SSR1, SSR3, SSR4, SSRP1, STAG1, STIM1, STK11IP, STON2, STT3A, STX18, STX3, STX4,
STX8, STXBP2, STXBP3, SUCLA2, SUDS3, SUN2, SUPT16H, SUPT5H, SUPT6H, SURF6, SUV39H1, SVIP, SYMPK, SYNJ2BP, TAF1, TAL1, TAOK1, TAOK2, TARS2, TBC1D10B, TBL3, TDRD12, TEAD1, TECR, TENT4B,
TFAP2A, TFAP2B, TFIP11, THNSL1, TICAM1, TICAM2, TIMM17B, TLCD4, TM7SF2, TMED1, TMED10, TMED2, TMED5, TMED9, TMEM109, TMEM11, TMEM126B, TMEM134, TMEM192, TMEM237, TMEM38B, TMEM68, TMLHE, TMX1, TNFRSF10A,
TNFRSF11B, TNFRSF12A, TOGARAM1, TOMM22, TOMM5, TOR1A, TOR1AIP2, TP53BP1, TPR, TRA2A, TRA2B, TRAP1, TRIM24, TRIP11, TSPAN14, TSPAN4, TSPAN9, TTC19, TVP23C, TXNL4A, U2SURP, UBE4A, UBTD2, UBTF, UBXN4,
UGT1A3, UGT1A6, UQCC4, UQCRC2, USP34, USP42, UTP3, UTP4, UTRN, UXS1, VAMP2, VARS2, VDAC3, VIRMA, VPS13B, VPS16, VPS41, WDR12, WDR20, WDR3, WDR43, WDR46, WDR48, WDR82, WWOX,
XRCC5, YARS2, YEATS4, YES1, YIPF1, YIPF5, YTHDC1, ZAP70, ZBTB25, ZBTB35, ZBTB43, ZC3HC1, ZDHHC6, ZFR, ZFX, ZFYVE16, ZHX1, ZMYM2, ZNF28, ZNF316, ZNF445, ZNF446, ZNF561, ZNF611, ZNF618,
ZNF638, ZNF777, ZNF800, ZNF845
